GAD Gene-Disease Associations
Organism: Homo sapiens
Source: Harmonizome
Gene-disease associations curated from genetic association studies

IL1RN (apoplexy; brain ischemia; inflammation; stroke; disease cluster belonging to disease group cardiovascular (Genetic Association Database))
TGFBR1 (non-syndromic cleft lip; disease cluster belonging to disease group developmental (Genetic Association Database))
TET1, TET2, TET3 (leukemia, myeloid, acute; leukemia, myelomonocytic, chronic; myeloproliferative disorders; disease cluster belonging to disease group cancer (Genetic Association Database))
CYP1A1 (cigarette smoking. coronary artery disease. and diabetes; disease cluster belonging to disease group cardiovascular (Genetic Association Database))
F2, F5, ITGB3, MTHFR (von willebrand disease; A coagulation protein disease that is a hereditary abnormality which slows the blood clotting process. It arises from a qualitative or quantitative deficiency of von Willebrand factor (vWF), a multimeric protein that is required for platelet adhesion. (Human Disease Ontology, DOID_12531))
NOD2 (crohn disease; crohn's disease; duodenal diseases; stomach diseases; disease cluster belonging to disease group immune (Genetic Association Database))
PROCR (plasma coagulation factors; disease cluster belonging to disease group hematological (Genetic Association Database))
CYP1A1 (cervical neoplasm; endometrial neoplasms; ovarian neoplasm; ovarian neoplasms; uterine cervical neoplasms; disease cluster belonging to disease group cancer (Genetic Association Database))
VWF (plasma vwf; disease cluster belonging to disease group metabolic (Genetic Association Database))
IGF1 (breast neoplasms; colorectal neoplasms; neoplasms; prostatic neoplasms; disease cluster belonging to disease group cancer (Genetic Association Database))
F11 (factor xi deficiency; OMIM mapping confirmed by DO. [SN]. (Human Disease Ontology, DOID_2229))
TCF7L2 (insulin resistance; overweight; weight loss; disease cluster belonging to disease group metabolic (Genetic Association Database))
TNF (bacterial vaginosis; fetal membranes, premature rupture; obstetric labor, premature; pregnancy complications, infectious; vaginosis, bacterial; disease cluster belonging to disease group infection (Genetic Association Database))
FGGY, MTARC2, RBFOX1, TRIM44, ZNF202, ZNF831 (response to antipsychotic therapy (extrapyramidal side effects); disease cluster belonging to disease group pharmacogenomic (Genetic Association Database))
ACE (anemia; chronic renal failure; kidney failure, chronic; disease cluster belonging to disease group unknown (Genetic Association Database))
APEX1, ERCC2, OGG1, XRCC1, XRCC3 (neural tube defects; cleft lip with cleft palate; cleft lip without cleft palate; disease cluster belonging to disease group developmental (Genetic Association Database))
FBN1 (aortic stiffness and disease severity; disease cluster belonging to disease group cardiovascular (Genetic Association Database))
CBS, MTHFR (brain infarction; hyperhomocysteinemia; disease cluster belonging to disease group cardiovascular (Genetic Association Database))
ACE, AGTR1 (altitude sickness; chromosome deletion; pulmonary edema; disease cluster belonging to disease group unknown (Genetic Association Database))
APOA1, COL1A2, ELN, FGF1, NOS3 (brain aneurysm)
APOE, IL6 (brain aging; disease cluster belonging to disease group aging (Genetic Association Database))
CYP1A1 (carcinoma, squamous cell; esophageal neoplasms; oesophageal neoplasm; squamous cell carcinoma; stomach neoplasms; disease cluster belonging to disease group cancer (Genetic Association Database))
ERCC2, IL10, MTHFR, TGFB1 (carcinoma; colorectal neoplasms; disease cluster belonging to disease group cancer (Genetic Association Database))
COMT, CYP1A1 (birth weight; fetal growth retardation; intrauterine growth retardation; disease cluster belonging to disease group unknown (Genetic Association Database))
LEP (endometrial neoplasms; obesity; uterine neoplasms; disease cluster belonging to disease group cancer (Genetic Association Database))
PPARA (coronary artery disease; coronary atherosclerosis; disease cluster belonging to disease group cardiovascular (Genetic Association Database))
ACE, AGT (chronic renal failure; diabetic nephropathies; diabetic nephropathy; hypertension; kidney failure, chronic; disease cluster belonging to disease group unknown (Genetic Association Database))
CFTR (cystic fibrosis; respiratory tract diseases; disease cluster belonging to disease group other (Genetic Association Database))
IGF1 (igf1 plasma level; disease cluster belonging to disease group immune (Genetic Association Database))
ITGAM (arthritis; kidney diseases; lupus erythematosus, systemic; systemic lupus erythematosus; disease cluster belonging to disease group unknown (Genetic Association Database))
